Organism: Mus musculus
Source: CellMarker 2.0
Tissue: Endometrium
Condition: normal

Marker genes (2):
- Desmin: experiment (PMID 30463880)
- PDGFRβ: experiment (PMID 30463880)

Cell type: Pericyte, Endometrium
Cell Ontology: CL:0000669
Papers: N-cadherin signaling via Trio assembles adherens junctions to restrict endothelial permeability. The Journal of cell biology 2019 (PMID 30463880)
